Lewy body dementia
Danio rerio, Alliance of Genome Resources disease annotations

A dementia that is characterized by the development of abnormal proteinaceous (alpha-synuclein) cytoplasmic inclusions, called Lewy bodies, throughout the brain that results in progressive decline in mental abilities that has material basis in accumulation of alpha-synuclein, SCNA, (protein). The causal mutation might be in SCNA or SCNB or some other gene(s) but the end result is always accumulation of SCNA in Lewy bodies.

Identifier: DOID:12217
Synonyms: cortical Lewy body disease; dementia with Lewy bodies; diffuse Lewy body disease; DLB; Lewy body disease; Lewy body type senile dementia
Parent terms: is a Parkinsonism; is a dementia
Evidence codes: IEA electronic annotation

Associated genes (33):
- anxa5a (annexin A5a): marker via orthology, IEA based on ANXA5 (Hsa)
- anxa5b (annexin A5b): marker via orthology, IEA based on ANXA5 (Hsa)
- apoea (apolipoprotein Ea): marker via orthology, IEA based on APOE (Hsa)
- apoeb (apolipoprotein Eb): marker via orthology, IEA based on APOE (Hsa)
- ccr11.1 (chemokine (C-C motif) receptor 11.1): marker via orthology, IEA based on CCR1 (Hsa)
- chrna4b (cholinergic receptor, nicotinic, alpha 4b): marker via orthology, IEA based on CHRNA4 (Hsa)
- chrna7a (cholinergic receptor nicotinic alpha 7 subunit): marker via orthology, IEA based on CHRNA7 (Hsa)
- elk1 (ETS transcription factor ELK1): marker via orthology, IEA based on ELK1 (Hsa)
- gba1 (glucosylceramidase beta 1): implicated via orthology, IEA based on GBA1 (Hsa)
- gpr37a (G protein-coupled receptor 37a): marker via orthology, IEA based on GPR37 (Hsa)
- gpr37b (G protein-coupled receptor 37b): marker via orthology, IEA based on GPR37 (Hsa)
- igf1ra (insulin like growth factor 1a receptor): marker via orthology, IEA based on IGF1R (Hsa)
- igf1rb (insulin like growth factor 1b receptor): marker via orthology, IEA based on IGF1R (Hsa)
- igf2a (insulin like growth factor 2a): marker via orthology, IEA based on IGF2 (Hsa)
- igf2b (insulin like growth factor 2b): marker via orthology, IEA based on IGF2 (Hsa)
- map2 (microtubule-associated protein 2): marker via orthology, IEA based on MAP2 (Hsa)
- nefla (neurofilament light chain a): marker via orthology, IEA based on NEFL (Hsa)
- neflb (neurofilament light chain b): marker via orthology, IEA based on NEFL (Hsa)
- ngfra (nerve growth factor receptor a (TNFR superfamily, member 16)): marker via orthology, IEA based on NGFR (Hsa)
- ngfrb (nerve growth factor receptor b): marker via orthology, IEA based on NGFR (Hsa)
- nos2a (nitric oxide synthase 2a, inducible): implicated via orthology, IEA based on NOS2 (Hsa)
- nos2b (nitric oxide synthase 2b, inducible): implicated via orthology, IEA based on NOS2 (Hsa)
- pcna (proliferating cell nuclear antigen): marker via orthology, IEA based on PCNA (Hsa)
- prkn (parkin RBR E3 ubiquitin protein ligase): marker via orthology, IEA based on PRKN (Hsa)
- septin4a (septin 4a): marker via orthology, IEA based on SEPTIN4 (Hsa)
- septin4b (septin 4b): marker via orthology, IEA based on SEPTIN4 (Hsa)
- si:cabz01093077.1 (si:cabz01093077.1): marker via orthology, IEA based on CCR1 (Hsa)
- sncb (synuclein, beta): implicated via orthology, IEA based on SNCB (Hsa)
- sncga (synuclein, gamma a): marker via orthology, IEA based on SNCG (Hsa)
- sncgb (synuclein, gamma b (breast cancer-specific protein 1)): marker via orthology, IEA based on SNCG (Hsa)
- tardbpa (TAR DNA binding protein a): marker via orthology, IEA based on TARDBP (Hsa)
- tardbpb (TAR DNA binding protein b): marker via orthology, IEA based on TARDBP (Hsa)
- zgc:162239 (zgc:162239): marker via orthology, IEA based on SEPTIN4 (Hsa)
